increased number of Brc1 foci
Schizosaccharomyces pombe, PomBase single-locus phenotype annotations

A cell phenotype observed in the vegetative growth phase of the life cycle in which the number of sites at which the protein Brc1 accumulates is greater than normal.

Identifier: FYPO:0004951
Synonyms: increased number of Brc1 foci during vegetative growth
Parent terms: is a abnormal cellular physical quality phenotype during vegetative growth

Genes whose perturbation gives this phenotype (1):
- rfc3 (DNA replication factor C complex subunit Rfc3): rfc3-1 (amino_acid_mutation, Not assayed or wild type, microscopy) PMID:26368543
